GO term: regulation of peroxisome size
Species: Bos taurus
Database: Gene Ontology annotations
Description: Any process that modulates the volume of a peroxisome, a small, membrane-bounded organelle that uses dioxygen (O2) to oxidize organic molecules.
Identifier: GO:0044375
Parent terms: is a regulation of cellular component size
Aspect: biological process
Evidence codes: IEA electronic annotation

Genes annotated directly (2):
- PEX11G (peroxisomal biogenesis factor 11 gamma): involved in, IEA
- PEX11B (peroxisomal biogenesis factor 11 beta): involved in, IEA
